Organism: Homo sapiens
Source: Harmonizome dataset Pathway Commons Protein-Protein Interactions
Set type: interacting protein
Association: protein-protein associations from low-throughput or high-throughput protein-protein interaction data
Measurement: association by data aggregation

Genes (373):
ACSL1 ACSL3 ACSL4 ADAM15 AFG3L2 AGGF1 AGPS AIFM1 AKAP8L AKT1S1 ALDH3A2 AMBRA1 APMAP ARB2A ARFGEF1 ARFGEF2 ARL8B ARNT2 ATAD3A ATAD3B ATL3 ATN1 ATP1A1 ATP1B3 ATP2A2
ATP2B4 ATP5F1A ATP5F1B ATP5F1C ATP5PB ATP5PO ATR AUP1 B3GNT1 BCAP31 BICD2 BORA CAD CANX CAPRIN1 CCNC CDK1 CDK19 CDK5RAP2 CEBPD CENPF CEP152 CEP170 CEP55 CEP63
CEP97 CERS1 CIP2A CIZ1 CLASP1 CLCC1 CLPB CLPTM1 CLPX COMT COPA COPB1 COPB2 CREB3L2 CSTF1 CTTNBP2NL CYB5R3 CYP51A1 DCAF7 DDB1 DDOST DDX20 DEFA1 DHCR7 DHRS7
DHRS7B DNAJA1 DNAJA2 DNAJB12 DPM1 DYNC1H1 DYNC1I2 DYNC1LI1 DYNC1LI2 DYNC2I1 DYNC2I2 DYNLL1 DYNLL2 DYNLRB1 EIF4ENIF1 EMC1 EMD EML3 ENDOD1 ENKD1 EPHX1 ERCC6L ERLEC1 ESYT1 ESYT2
FAF2 FANCD2 FAR1 FBXO28 FBXO30 FBXO38 FDFT1 FLOT1 FMR1 G3BP1 GCN1 GDPD1 GLCCI1 GLG1 GLUD1 GNPAT GOLGA2 GPAT4 GPHN GSK3B HACD3 HADHA HAUS1 HAUS5 HAUS8
HAX1 HDAC2 HEATR1 HECTD1 HECW2 HLA-C HM13 HMMR HNRNPA1 HNRNPA1L2 HNRNPD HSD17B12 HSPA1B HSPA8 HSPD1 HUWE1 IFFO2 IKBIP IPO4 IPO7 IPO8 IQCE KANK1 KANK2 KDM1A
KIF1B KIF24 KLHDC2 KNSTRN KPNA2 LETM1 LMAN1 LMAN2 LMBR1 LPCAT1 LRPPRC LRRC59 LTF MASTL MAX MDN1 MED12 MED13 MED13L MED14 MED15 MED16 MED17 MED20 MED23
MED24 MED25 MED26 MED27 MED29 MED4 MED8 MED9 MOB4 MOGS MON2 MORC3 MPO MTDH MTOR MTPAP MTX1 MYC MYCBP NCLN NDUFS2 NDUFS3 NEK9 NGLY1 NIPSNAP1
NLRX1 NOMO1 NOP58 NSDHL NSUN2 NUP205 NUP210 NUP214 NUP93 ODF1 OGA OSBPL8 PCBP1 PDCD10 PDCD6IP PGAM5 PGRMC1 PGRMC2 PHB1 PHB2 PHGDH PIGR PIKFYVE PIP PIP4K2A
PLK1 POLR2A POLR2B PPP2CA PPP2CB PPP2R1A PPP6C PPT1 PRKAR2A PRKCSH PRKDC PRRC1 PSMC6 PTGES2 PTOV1 PTPN1 PYCR2 RAB11A RAB14 RAB2A RAB4A RAB5B RAB5C RAB6A RAB7A
RAB8A RABGAP1 RACK1 RAD23B RAI14 RANBP2 RANGAP1 RCOR1 RCOR3 RDH11 RDH13 RER1 RFC3 RGPD8 RHOC RPL14 RPL3 RPN1 RPTOR RTN4 RUVBL1 SACK1D SACM1L SCAMP3 SCCPDH
SCFD1 SCO2 SEC22B SEC61A1 SEC62 SEL1L SERBP1 SKP1 SLC25A3 SLC25A5 SLC3A2 SLC7A5 SLX4 SMC1A SMC3 SNAP29 SNAPIN SPAG9 SPCS2 SPCS3 SPTLC1 SPTLC2 SRP68 SRP72 SRPRB
STK25 STRIP1 STRN STRN3 STRN4 STT3A STT3B STXBP4 SUCLA2 SUMO1 SURF4 TAF1 TBC1D15 TBCD TFRC TIMM13 TIMM50 TIMM8A TIMM8B TLK1 TLK2 TM9SF4 TMED9 TMEM161A TMEM38B
TMX1 TNPO1 TOMM70 TOPBP1 TOR1AIP1 TP53BP1 TRAFD1 TRAP1 TRIM26 TRIM28 TRIOBP TRIP13 TROAP TRPS1 TSG101 TTI1 TUBA1B TUBA1C TUBB4B TUFM UBC UBE3C UBR5 UGGT1 UNC45A
VAC14 VAPA VAT1 VCP VPS28 VPS37C VTI1A WDCP WRNIP1 XPO1 XPO5 YME1L1 YWHAB YWHAE YWHAG YWHAQ YWHAZ ZFYVE26 ZGPAT ZMYM2 ZMYM3 ZMYM4 ZNF609

Gene list: SPAG5
sperm associated antigen 5. This gene encodes a protein associated with the mitotic spindle apparatus. The encoded protein may be involved in the functional and dynamic regulation of mitotic spindles. [provided by RefSeq, Jul 2008] (NCBI Entrez Gene Database, 10615)
Link: http://www.ncbi.nlm.nih.gov/gene/10615
